# RHOXF1 (Rhox homeobox family member 1)

Organism: Homo sapiens
Source: ChEA3 tissue library, breast
Content: genes co-expressed with the factor in samples of this tissue

Co-expressed genes (300):
CTD-2026G22.1, CES1P1, SLN, TNNT3, TRDN, AC002985.3, MYL2, FABP4, MYF6, DCLRE1CP1, DHRS7C, SEL1L2, RP5-874C20.8, CATSPER3, AMPD1, MMP27, ART5, TRIM63, TOMM20L, MYOT, SBK3, FGF16, COX7A1, SNCG, CTD-2528L19.4,
CHURC1-FNTB, EGFL6, PFN4, RARRES2, ANGPTL8, DBX2, SNCB, TNNI2, FHL1, TNNI1, AL365273.1, SMTNL1, ASPH, CDO1, AC002310.11, RP11-578F21.6, HPGDS, FAH, MYH1, MAP7D1, DHDDS, FBXL5, ZNF833P, LARP4P, PPP1R14A,
AQP7P2, PMF1-BGLAP, CES1, ARPC4-TTLL3, CUTC, EBF3, NRAP, C1orf54, INMT-MINDY4, ACTN2, AC010547.9, ENO3, HFM1, CCDC178, ZKSCAN8P1, RP11-108O10.8, CLCN1, MYOZ1, UCP1, FAM149A, ETFDH, DRC1, AIFM2, RP11-23J9.7, TNNT1,
NSMCE4A, MTIF3, AC008074.1, ANGPTL5, OBP2A, FCN2, PLIN1, GPX4, SPMIP6, NSMCE1, WFIKKN2, LGALS12, SFTPD, ASB14, CHRDL1, MYH2, ZIM2, PPP1R36, DES, CD5L, LHCGR, SPAG7, TMEM59, AC068533.7, RAPSN,
CIDEA, UROD, SLC7A4, LIPT2, REM1, FCN3, TOR1AIP1, SYS1-DBNDD2, AURKC, PALM2AKAP2, GOLGA8VP, SHBG, FAM13C, DGAT2, ZHX1-C8orf76, IFT54, TMEM219, DHRS12, BTBD8, PGAM2, LAMTOR2, TTC29, ZFP69, NDUFV2, CD81,
SAMM50, COX7A2, ZFP91-CNTF, CAT, GYG2, HSD11B1, NPM2, HOXD8, AQP11, ETFB, COP1, RNF122, IRX6, CRYZ, CIMAP2, RP11-434D12.1, GATD3, ING4, RP11-548K23.11, ZNF559-ZNF177, KCNIP1, ME1, SLC26A10P, MRPL53, AC084219.2,
CACNG6, WASHC3, TYROBP, NAALAD2, PEX14, NIPSNAP3A, FBXO8, VIT, DNAAF19, MBD2, LEP, KIF25, EPHX2, PNPLA4, RNF141, BMX, LPL, RP11-15K19.2, MARK1, GOLGA8K, RNF25, PPP3CB, ZNF846, CASQ1, ZNF221,
ACTN3, STX4, USP9YP33, GU182339.6, RP11-395E19.5, AC010518.3, RP11-932O9.3, RP11-147B8.3, IGHVIII-5-1, ABC12-47043100G14.2, AC005042.1, AC006499.9, AC007742.3, AC008622.1, AC008641.1, AC010518.2, AC011380.1, AC012363.1, AC016734.1, AC018902.1, AC022210.1, AC026449.1, AC055866.1, AC069499.1, AC073130.2,
AC098784.1, AC104581.1, AC105009.1, AL135842.1, AL138751.1, AL158839.1, AL356135.1, AP001888.1, CDY17P, CH17-184J24.2, CH17-184J24.3, CH17-184J24.4, CH17-220P3.1, CH17-220P3.2, CH17-220P3.3, CR759815.1, CR847794.1, GPM6BP1, GPM6BP2, GU182354.3, GU182358.3, HSFY6P, HSFY7P, HSFY8P, IGHD1-1,
IGHD1-14, IGHD1-20, IGHD1-26, IGHD1-7, IGHD1OR15-1A, IGHD1OR15-1B, IGHD2-21, IGHD2-8, IGHD4-11, IGHD4-17, IGHD4-23, IGHD4-4, IGHD4OR15-4A, IGHD4OR15-4B, IGHD5-12, IGHD5-18, IGHD5-24, IGHD5-5, IGHD5OR15-5A, IGHD5OR15-5B, IGHD6-13, IGHD6-19, IGHD6-25, IGHD6-6, IGHD7-27,
IGHVII-15-1, IGHVIII-22-2, MICG, NMTRS-TGA3-1, OFD1P13Y, RAB9AP2, RAB9AP5, RP1-66C13.2, RP11-145M9.2, RP11-157B13.10, RP11-324E6.8, RP11-467N20.8, RP5-1174J21.1, RP6-166C19.18, RP6-166C19.23, ELOCP10, ELOCP11, ELOCP15, ELOCP16, ELOCP26, ELOCP34, ELOCP4, ELOCP5, ELOCP8, TRBD1,
TRDD1, TRDD2, TRDD3, TRIM60P10Y, TRIM60P9Y, TSPY16P, USP9YP17, USP9YP23, USP9YP24, WI2-1043J20.1, ZNF736P12Y, ZNF736P2Y, RP11-356K22.1, BPY2DP, AC063956.1, AC063956.2, AC087651.1, CTD-3216D2.4, ZNF736P4Y, RP11-32B5.4, RP11-1437A8.2, DLGAP5P1, USP9YP22, AL162426.1, GU182339.12
